acetylspermidine deacetylase activity
Rattus norvegicus, Gene Ontology annotations

Catalysis of the reaction: N(8)-acetylspermidine + H2O = acetate + spermidine.

Identifier: GO:0047611
Parent terms: is a hydrolase activity, acting on carbon-nitrogen (but not peptide) bonds, in linear amides; is a deacetylase activity
Aspect: molecular function
Evidence codes: IEA electronic annotation; ISO sequence orthology; ISS sequence or structural similarity

Genes annotated directly (1):
- Hdac10 (histone deacetylase 10): enables, IEA; ISS; ISO

Shown not to apply (1):
- Hdac6 (histone deacetylase 6): enables, ISO
